Organism: Mus musculus
Source: Gene Ontology annotations
Aspect: molecular function
Evidence codes: ISO sequence orthology

Genes annotated directly (1):
- Lgals3 (lectin, galactose binding, soluble 3): enables, ISO

GO term: advanced glycation end-product receptor activity
Combining with advanced glycation end-products and transmitting the signal to initiate a change in cell activity. Advanced glycation end-products (AGEs) form from a series of chemical reactions after an initial glycation event (a non-enzymatic reaction between reducing sugars and free amino groups of proteins).
Identifier: GO:0050785
Synonyms: AGE receptor activity; RAGE activity
Parent terms: is a signaling receptor activity
